# dimeric ribonuclease P complex

Organism: Pseudomonas aeruginosa PAO1
Source: Gene Ontology annotations
Aspect: cellular component
Evidence codes: IEA electronic annotation

A ribonuclease P complex that contains a single RNA molecule that is necessary and usually sufficient for catalysis, and a single protein molecule. Examples of this complex are found in Bacterial species.

Complexes and other annotated entities (2):
- PAO1 Bacterial RNase P class A: part of, IEA
- PAO1 RNA component of RNaseP, RnpB: part of, IEA

Identifier: GO:0030680
Synonyms: dimeric RNase P complex
Parent terms: is a ribonuclease P complex
